Organism: Homo sapiens
Source: miEAA, GO Annotations indirect mature

microRNAs (64):
hsa-miR-7845-5p hsa-miR-4999-3p hsa-miR-4670-3p hsa-miR-573 hsa-miR-877-3p hsa-miR-940 hsa-miR-4635 hsa-miR-218-5p hsa-miR-130b-5p hsa-miR-1277-5p hsa-miR-329-3p hsa-miR-3941 hsa-miR-6893-5p hsa-miR-34a-5p hsa-miR-362-3p hsa-miR-1303 hsa-miR-3675-3p hsa-miR-4789-3p hsa-miR-744-5p hsa-miR-8485 hsa-miR-4270 hsa-let-7e-5p hsa-miR-190a-3p hsa-miR-641 hsa-miR-6808-5p
hsa-miR-5011-5p hsa-miR-5004-5p hsa-miR-6859-5p hsa-miR-764 hsa-miR-936 hsa-miR-578 hsa-miR-4753-3p hsa-miR-526b-5p hsa-miR-4756-5p hsa-miR-1827 hsa-miR-125a-3p hsa-miR-6854-3p hsa-miR-603 hsa-miR-6754-5p hsa-miR-1321 hsa-miR-4739 hsa-miR-215-5p hsa-miR-1286 hsa-miR-423-3p hsa-miR-376a-2-5p hsa-let-7b-5p hsa-miR-3616-5p hsa-miR-142-3p hsa-miR-650 hsa-miR-4789-5p
hsa-miR-3125 hsa-miR-3916 hsa-miR-4724-3p hsa-miR-192-5p hsa-miR-1277-3p hsa-miR-877-5p hsa-miR-3617-5p hsa-miR-3612 hsa-miR-3934-5p hsa-miR-4441 hsa-miR-296-5p hsa-miR-3935 hsa-miR-3668 hsa-miR-548au-3p

microRNA set: ESCRT-0 complex (GO:0033565)
